# tube morphogenesis

Organism: Canis lupus familiaris
Source: Gene Ontology annotations
Aspect: biological process
Evidence codes: IEA electronic annotation

The process in which the anatomical structures of a tube are generated and organized. Epithelial and endothelial tubes transport gases, liquids and cells from one site to another and form the basic structure of many organs and tissues, with tube shape and organization varying from the single-celled excretory organ in Caenorhabditis elegans to the branching trees of the mammalian kidney and insect tracheal system.

Genes annotated directly (1):
- LAMA1 (laminin subunit alpha 1): involved in, IEA

Further genes annotated to more specific terms (230):
APOLD1, PERCC1, RHOB, RASIP1, ADTRP, AMOT, LOC489516, NRCAM, EDN1, SAT1, LOC609557, TCF21, SEMA3E, SOX9, HES5, CHRD, GATA4, PACSIN2, SOX17, BMPR2, NOG, PDGFRB, HOXA3, PLXND1, VEGFD,
ESM1, AGR2, WT1, EPHB1, LOC111092907, NRARP, WNK4, HOXA7, FOXF1, CALD1, ADGRA2, MED1, ITGB8, VEGFB, COL18A1, CD93, ENG, RAMP1, CUL7, SIX2, ROBO4, EFEMP2, HPSE, GRHL3, TGFBR2,
ADM2, FLT4, MYLK, BMP7, GREM1, EPHB4, CRIPTO, HOXA1, CCM2, RASA1, TBX4, LOC111093726, FOXN1, SOX4, FLT1, EPAS1, JMJD6, HOXB13, ADIPOR2, WNT11, IRX3, VEGFC, NDNF, NAXE, ID2,
MIA3, PKNOX1, BMPER, LEP, PDCL3, FBN1, NUCLEOLIN, NOTCH1, GATA3, SEMA4C, S1PR1, SOX18, ACKR3, LOX, CCM2L, SRF, PROX1, ASB2, EDNRA, DNAAF19, PODXL, HAS2, EPHB3, MESP1, NPR2,
CDH5, PGF, MET, ITGAV, HEY1, DVL2, NRP1, AMOTL1, LEPR, GLMN, SMAD7, FGF1, SERPINE1, SPRED1, CDH13, THBS1, MICALL1, PDGFRA, BMPR1A, SCG2, IHH, PAX8, SERPINF2, CTNNB1, RECK,
MINAR2, CTSH, HS3ST3A1, SDCCAG8, LHX1, GJA5, EGR3, MMRN2, TFAP2B, SFRP2, ANGPT1, ACVRL1, FOXH1, EFNB2, SMO, KIF26B, ACVR1, CALCRL, FZD4, PERP, MEIS1, EPHA2, BMP4, AMOTL2, COL4A1,
ANGPT2, ITGA5, EIF2AK3, ITGB1BP1, GNAI2, STRA6, JAG1, GDF2, NPPC, NPHP3, KDR, ATOH8, E2F8, TIE1, DVL1, VEGFA, FGF10, MTHFD1L, GATA2, LOC609612, TGFBI, PTPRB, MKS1, ANGPTL3, DNAAF1,
OSR1, PAXIP1, DLL4, A0A8I3RV69, SLIT2, THY1, DACT1, GDNF, TGFB2, NIPBL, JAM3, ITGA2B, LRP5, PTK2B, SYK, A0A8I3RUT4, PKHD1, TGFB1, NOTCH2, MCAM, EGFL7, DAB2IP, RNF213, EHD4, SFRP5,
CCDC40, TBX2, GPLD1, EPHB2, CD34, PRCP, HEY2, RALA, LUZP1, BCL10, E2F7, RAMP2, VASP, C1GALT1, MYH9, LGR4, TMEM201, EGF, PKD2, TEK, PDGFA, NRP2, SLC31A1, LOC100856339, CELSR1,
PHACTR4, TBX20, SOX11, BCAM, PRICKLE1

Identifier: GO:0035239
Parent terms: is a anatomical structure morphogenesis; part of tube development
Child terms with annotated genes: tube formation (33); blood vessel morphogenesis (169); digestive tract morphogenesis (15); semicircular canal morphogenesis (1); branching morphogenesis of an epithelial tube (24); cloacal septation (1); epithelial tube morphogenesis (76); ureter morphogenesis (1)
